GO term: RNA splicing
Species: Candida parapsilosis CDC317
Database: Gene Ontology annotations
Description: The process of removing sections of the primary RNA transcript to remove sequences not present in the mature form of the RNA and joining the remaining sections to form the mature form of the RNA.
Identifier: GO:0008380
Parent terms: is a RNA processing
Child terms with annotated genes: RNA splicing, via transesterification reactions (28); RNA splicing, via endonucleolytic cleavage and ligation (3)
Aspect: biological process
Evidence codes: IEA electronic annotation

Genes annotated directly (2):
- CPAR2_213580 (mRNA splicing protein): acts upstream of or within, IEA
- SMD2 (mRNA splicing protein): acts upstream of or within, IEA

Further genes annotated to more specific terms (31):
CPAR2_102650, CPAR2_103060, CPAR2_104350, CPAR2_104480, CPAR2_104700, CPAR2_105570, CPAR2_108080, CPAR2_201390, CPAR2_206060, CPAR2_207820, CPAR2_211300, CPAR2_212240, CPAR2_303140, CPAR2_403050, CPAR2_501120, CPAR2_501980, CPAR2_502270, CPAR2_504160, CPAR2_602800, CPAR2_800870, CPAR2_807940, DBR1, ISY1, PRP3, PRP45,
PRP8, SEN15, SEN2, SLU7, SMD3, SWD3
